PAN2 (Homo sapiens): relations recorded in MSigDB transcription factor motif sets

PAN2 has its expression controlled by E2F1; E2F4; E4F1; GATA1; HAND1; HMGA1; HNF4A; MYB; NR2F2; NR3C1; PITX2; POU3F1; PPARA [PMID 19710929]; RB1; REL; RELA; SP1; SRF; STAT5A; STAT5B; TFDP1; TFDP2; TLX2; VDR.